GO term: mRNA transcription by RNA polymerase II
Species: Xenopus tropicalis
Database: Gene Ontology annotations
Description: The cellular synthesis of messenger RNA (mRNA) from a DNA template by RNA polymerase II, originating at an RNA polymerase II promoter.
Identifier: GO:0042789
Synonyms: mRNA transcription from Pol II promoter; mRNA transcription from RNA polymerase II promoter
Parent terms: is a transcription by RNA polymerase II; is a mRNA transcription
Aspect: biological process
Evidence codes: IBA biological aspect of ancestor

Genes annotated directly (1):
- polr2a (RNA polymerase II subunit A): involved in, IBA
